# 17148579-TableS1

Organism: Homo sapiens
Source: Harmonizome dataset GeneSigDB Published Gene Signatures
Set type: PubMedID
Association: gene-PubMedID associations by PubMedID of publication reporting gene signature
Measurement: association by data aggregation

Genes (90):
RERG, MRC1, CIBAR1, SEPTIN10, TSPAN8, VIPR1, MRPS6, ZC3HAV1L, BCAR3, DAPK3, SLC11A2, FRMD8, WAC, YEATS2, MPL, PCGF2, KALRN, PVT1, PRAC1, SRGAP2, FAM117B, LRCH1, DDO, CA5B, ANKRD34C,
STYK1, OGFOD1, VSTM2L, CPLANE2, PPP1R15B, PHF19, SDCCAG8, CYP3A5, SNAP47, ZNF773, FAM241B, TCF7L2, AMELX, RBFOX1, RUNX1, RABGAP1L, ZNF460, HSD17B3, SLC26A3, POMZP3, NR3C2, ZNF385B, PRKCE, TTLL2, USP15,
GHRHR, TGFB2, ZNF268, TOR1AIP1, GPHN, PRDM5, RBM33, AK4, ARHGAP42, USP53, PIP5K1B, IGLC2, CDC42EP4, FRMD4A, SPOCD1, MUSK, FZD9, RRN3, PDCD6, C14orf132, ABI1, ZNF800, PLEKHM1, FKBP9P1, SNRNP40,
DST, CSMD3, GAPDH, EIF3J, PAPOLA, FAM20C, MMP7, PXYLP1, BRCA1, RND1, PMP22, NUP62, DYNC2I1, RPS9, DYNC1H1

Study: PMID:17148579
Link: http://genesigdb.org/genesigdb/signaturedetail.jsp?signatureId=17148579-TableS1
